Gene list: GOMF_CDP_ALCOHOL_PHOSPHATIDYLTRANSFERASE_ACTIVITY
Species: Homo sapiens
Database: MSigDB 2026.2.Hs, GO molecular function
Description: CDP-alcohol phosphatidyltransferase activity
Exact source: GO:0017169

Members (7):
CDIPT, CDS1, CEPT1, CHPT1, PGS1, PTDSS2, SELENOI
